Organism: Homo sapiens
Source: miEAA, miRWalk GO mature

microRNAs (142):
hsa-miR-133a-3p, hsa-miR-451a, hsa-let-7e-5p, hsa-miR-197-3p, hsa-miR-15b-5p, hsa-miR-15a-5p, hsa-miR-195-5p, hsa-miR-331-3p, hsa-miR-22-3p, hsa-miR-10b-5p, hsa-miR-181c-5p, hsa-miR-103a-3p, hsa-miR-106b-5p, hsa-miR-20a-5p, hsa-miR-31-3p, hsa-miR-205-5p, hsa-miR-92b-5p, hsa-miR-16-5p, hsa-miR-124-3p, hsa-miR-9-5p, hsa-miR-520h, hsa-miR-769-5p, hsa-miR-330-5p, hsa-miR-423-3p, hsa-let-7d-5p,
hsa-let-7g-5p, hsa-let-7b-5p, hsa-miR-504-5p, hsa-miR-125a-5p, hsa-miR-199a-5p, hsa-miR-372-3p, hsa-miR-1296-5p, hsa-miR-1-3p, hsa-miR-342-3p, hsa-miR-19a-3p, hsa-miR-20a-3p, hsa-miR-222-3p, hsa-miR-30c-5p, hsa-miR-17-5p, hsa-miR-299-5p, hsa-miR-18a-3p, hsa-miR-200b-3p, hsa-miR-148b-3p, hsa-miR-383-5p, hsa-miR-148a-3p, hsa-miR-32-5p, hsa-miR-744-5p, hsa-miR-221-3p, hsa-miR-107, hsa-miR-186-5p,
hsa-miR-21-5p, hsa-miR-181d-5p, hsa-miR-130a-3p, hsa-miR-335-5p, hsa-miR-29b-3p, hsa-miR-26b-5p, hsa-miR-659-3p, hsa-miR-181a-5p, hsa-miR-760, hsa-miR-652-3p, hsa-miR-146a-5p, hsa-miR-23b-3p, hsa-miR-1227-3p, hsa-miR-302a-3p, hsa-miR-155-5p, hsa-miR-196b-5p, hsa-miR-98-5p, hsa-miR-7-5p, hsa-miR-149-5p, hsa-miR-424-5p, hsa-let-7a-5p, hsa-miR-18a-5p, hsa-miR-93-5p, hsa-miR-200c-3p, hsa-miR-34b-5p,
hsa-miR-423-5p, hsa-miR-320a-3p, hsa-miR-615-3p, hsa-miR-365a-3p, hsa-let-7f-5p, hsa-miR-128-3p, hsa-miR-520g-3p, hsa-miR-101-3p, hsa-miR-130b-3p, hsa-miR-373-3p, hsa-miR-134-5p, hsa-miR-26a-5p, hsa-miR-215-5p, hsa-miR-223-3p, hsa-miR-24-3p, hsa-miR-30a-5p, hsa-miR-141-3p, hsa-miR-192-5p, hsa-miR-379-5p, hsa-miR-1180-3p, hsa-miR-320b, hsa-miR-92a-3p, hsa-miR-877-5p, hsa-miR-92b-3p, hsa-miR-296-3p,
hsa-miR-378a-3p, hsa-miR-204-5p, hsa-miR-324-3p, hsa-miR-30b-5p, hsa-miR-1229-3p, hsa-miR-100-5p, hsa-miR-145-5p, hsa-miR-484, hsa-miR-20b-5p, hsa-miR-375-3p, hsa-miR-203a-3p, hsa-miR-142-3p, hsa-miR-503-5p, hsa-miR-147a, hsa-miR-125b-5p, hsa-miR-877-3p, hsa-miR-409-3p, hsa-miR-346, hsa-miR-185-5p, hsa-miR-454-5p, hsa-miR-330-3p, hsa-let-7e, hsa-miR-150-5p, hsa-miR-34a-5p, hsa-miR-29c-3p,
hsa-miR-122-5p, hsa-miR-140-5p, hsa-miR-34b-3p, hsa-miR-126-3p, hsa-miR-1226-3p, hsa-let-7i-5p, hsa-miR-505-3p, hsa-miR-302d-3p, hsa-miR-106a-5p, hsa-miR-211-5p, hsa-miR-328-3p, hsa-miR-132-3p, hsa-miR-193b-3p, hsa-miR-191-5p, hsa-miR-769-3p, hsa-miR-671-5p, hsa-miR-361-5p

microRNA set: GO0005125 cytokine activity
